# thrombophilia due to thrombin defect

Organism: Xenopus laevis
Source: Alliance of Genome Resources disease annotations
Evidence codes: IEA electronic annotation

A thrombophilia characterized by recurrent thrombophilia that has material basis in heterozygous mutation in F2 on chromosome 11p11.2.

Associated genes (7):
- f13a1.L (coagulation factor XIII, A1 polypeptide L homeolog): implicated via orthology, IEA based on F13A1 (Hsa)
- f13a1.S (coagulation factor XIII, A1 polypeptide S homeolog): implicated via orthology, IEA based on F13A1 (Hsa)
- f2.L (coagulation factor II, thrombin L homeolog): implicated via orthology, IEA based on F2 (Hsa)
- f2.S (coagulation factor II, thrombin S homeolog): implicated via orthology, IEA based on F2 (Hsa)
- habp2.L (hyaluronan binding protein 2 L homeolog): implicated via orthology, IEA based on HABP2 (Hsa)
- mthfr.L (methylenetetrahydrofolate reductase (NAD(P)H) L homeolog): implicated via orthology, IEA based on MTHFR (Hsa)
- mthfr.S (methylenetetrahydrofolate reductase (NAD(P)H) S homeolog): implicated via orthology, IEA based on MTHFR (Hsa)

Identifier: DOID:0111907
Synonyms: hyperprothrombinemia; prothrombin G20210a thrombophilia; prothrombin-related thrombophilia; prothrombin thrombophilia; THPH1; thrombophilia due to factor 2 defect
Parent terms: is a autosomal dominant disease; is a thrombophilia
